Set: PMC12229934-ab-24-0809-Supplementary-2.pdf-28-NFE2L3_NFE2L3
Species: Homo sapiens
Database: Harmonizome dataset Rummagene Transcription Factor Associations 2026
Study: PMC12229934
Set type: transcription factor
Association: gene-transcription factor associations from automated text-mining of biomedical literature
Measurement: association by text-mining

Genes (36):
AMHR2, ARL5B, BAZ2B, CCDC18, CCDC186, CLEC4G, DIAPH2, DNAAF19, DSCC1, ECT2, FAM241A, FBXO45, GBP3, GIMAP4, GIMAP5, GSTA2, HELQ, INSL3, KANSL1L, MS4A8, NUSAP1, NXT2, OMD, OXTR, RAB17,
RP2, SHISA3, SLC28A1, SLC39A6, SLC6A16, SLF1, TAF1A, TAF1B, TEC, THEMIS2, ZCCHC12
